Organism: Homo sapiens
Source: ChEA3 tissue library, brain
Content: genes co-expressed with the factor in samples of this tissue

Co-expressed genes (300):
TRPA1 AKR1C3 AKR1B10 RP11-443P15.2 SQSTM1 NQO1 MSC AKR1C2 KISS1 AKR1C7P OFD1P1Y MT1L CARD16 KRTAP1-5 IL17REL CASP1 BDKRB2 SLC66A1LP IGKV1OR-3 CTD-2182N23.1 RP11-350J20.9 EPHX1 G6PD IGFBP5 ECM1
AKR1C1 TGFBR2 PKM TBX3 TSLP SRXN1 ENG IL24 TGM2 MAGEC1 MAGEB6 OR5P1P ALDH3A1 FAM20C CSF1 ADGRF5P2 CTSD PSG4 TNFRSF11B FTL SLC25A6P4 ETS1 TBC1D2 PTGER2 CICP24
ITGB1 IRAK1 RPL7P20 EHD2 OSGIN1 LGALS1 AC073621.2 MT2A XXBAC-BPG246D15.9 ASPH PADI3 WNT5A ASB5 ITPR3 MVP PERP MLPH ITGA3 CTSZ TBX2 CES1 PLAU MYOF TXNRD1 RTL3
PERM1 SPATA31A1 NIBAN2 GBP2 RRBP1 CCDC9B LOXL2 TNS3 ADM FDCSP ABLIM3 SECTM1 ARHGDIA EPAS1 LAMB1 SLC16A3 SRGN PIEZO1 TGIF2LX TCIRG1 ITGA2 CAVIN1 FKBP1A ECE1 MYH9
EHBP1L1 ERAP2 GPAT3 MSN ANPEP IL1R1 ABCC1 SHC1 CASP4 ELL2 FURIN IGKV1OR-2 EFEMP2 PEAR1 RAC2 ANXA1 FXYD5 TMBIM1 APOL3 TMCO4 SDC4 S100A6 C1R PSG9 CCND3
ANXA11 ACTN4 COPZ2 CATSPER1 S100A11 PLOD1 MYO1C OSMR TGFB1 RP11-295K3.1 RAB5C GAS6 AHR SLC6A6 HOXD11 OR7E2P P4HB PALM2AKAP2 EIF4G1 MMP2 AFAP1L1 PRDX1 F2RL2 IL15RA CD69
HCG4P7 LASP1 HNRNPA1P49 SMTN HLA-A CCN4 PLOD2 BHLHE40 CDC42EP1 HHIPL2 SPATA31A5 ITGA5 TAGLN2 ANGPTL4 PARP10 PLAT TRAM2 TAP2 MYLK NACC1 PLXND1 TICAM1 CAV1 HLA-C NDRG1
MAGEC2 APCDD1L ITGB3 FOXL1 ISY1-RAB43 HLA-E SLN RAB1B SERTM2 TLN1 CAPN2 PLPP4 COL6A2 LRRC59 GBP3 AC005077.14 CTSA GJD3 PLP2 HEG1 STEAP3 GAS2L1 GBP1 SPSB1 CALR
AC009238.8 PFKP GRN ABCC3 HOXD13 CD1D FBN1 SEC61A1 SERPINE1 PDE5A COL12A1 CD151 TNIP1 CPT1A CAPN1 RHOC MBOAT7 ACTN1 TNFSF18 ERRFI1 UCN2 SBNO2 HOXC11 FOSL1 PAPSS2
RP5-849H19.2 GANAB THBS1 NNMT VAC14 TNFRSF1A ADGRE5 FN1 DNHD1 CD109 PLEC PVR CLIC4 SLC4A2 BSG TPD52L2 LY6E CXCL12 PRKCSH SOX18 NHERF2 IKBKGP1 UGT1A8 CD44 APOBEC3B
SLC14A1 RRAS EMP3 CHPF2 S100A16 OGFR TWIST2 LGALS3BP GCLM RP11-680G24.4 ANXA6 TFE3 ALDH1A3 STC1 OR10Y1P IGFBP3 IGFBP6 GLP2R LOX C1S SH2B3 ANKRD52 RCBTB1 TRPV2 APOB
AC004231.7 PNPLA6 MICAL2 NT5E SCARF2 PXDN GATA2 ACADVL NFIC IGFBP4 SPOCD1 HOXC10 PPP6R1 TPM4 RNH1 LIF TGFBI CREB3L1 CSPG4 IL6 TSPO GUCY2EP ARL14EPL JADE2 HEXB

Transcription factor: FOXF1 (forkhead box F1)
